Organism: Homo sapiens
Source: Harmonizome dataset WikiPathways Pathways 2014
Set type: pathway

Genes (55):
MIR302A SMAD7 CREBBP NFKB1 NOG ZNF423 TFE3 EP300 LTBP1 ZEB2 SMAD1 ENG STAT1 BAMBI CTNNB1 MAPK9 FOS ITGB6 INHBA SERPINE1 LEFTY2 LEFTY1 FOXH1 MAPK3 ZFYVE9
SMAD4 IFNG TGFBR2 TGFB1 WNT1 SMAD2 TGFBR1 SMAD5 LEF1 TGIF1 STAT3 BMP4 SKI RUNX3 TNF SPP1 FST SKIL SMAD9 THBS1 SMAD3 FKBP1A HRAS JUN JAK1
RUNX2 LIF SMAD6 TGFBR3 EGF

Gene list: TGF Beta Signaling Pathway(Homo sapiens)
